Organism: Homo sapiens
Source: Harmonizome dataset COMPARTMENTS Text-mining Protein Localization Evidence Scores
Set type: cellular component
Association: protein-cellular component associations from automated text-mining of biomedical literature
Measurement: association by text-mining

Genes (8):
- POLA1 (DNA polymerase alpha 1, catalytic subunit)
- APRT (adenine phosphoribosyltransferase)
- XPC (XPC complex subunit, DNA damage recognition and repair factor)
- ERCC1 (ERCC excision repair 1, endonuclease non-catalytic subunit)
- FEN1 (flap structure-specific endonuclease 1)
- HPRT1 (hypoxanthine phosphoribosyltransferase 1)
- DHFR (dihydrofolate reductase)
- FOS (Fos proto-oncogene, AP-1 transcription factor subunit)

Gene list: excinuclease repair complex
Any of the protein complexes formed by the UvrABC excinuclease system, which carries out nucleotide excision repair. Three different complexes are formed by the 3 proteins as they proceed through the excision repair process. First a complex consisting of two A subunits and two B subunits bind DNA and unwind it around the damaged site. Then, the A subunits disassociate leaving behind a stable complex between B subunits and DNA. Now, subunit C binds to this B+DNA complex and causes subunit B to nick the DNA on one side of the complex while subunit C nicks the DNA on the other side of the complex. DNA polymerase I and DNA ligase can then repair the resulting gap. (Gene Ontology, GO_0009380)
